GO term: purine nucleotide catabolic process
Species: Sus scrofa
Database: Gene Ontology annotations
Description: The chemical reactions and pathways resulting in the breakdown of a purine nucleotide, a compound consisting of nucleoside (a purine base linked to a deoxyribose or ribose sugar) esterified with a phosphate group at either the 3' or 5'-hydroxyl group of the sugar.
Identifier: GO:0006195
Synonyms: purine nucleotide breakdown; purine nucleotide catabolism; purine nucleotide degradation
Parent terms: is a purine nucleotide metabolic process; is a nucleotide catabolic process; is a purine-containing compound catabolic process
Child terms with annotated genes: NADP+ catabolic process (2); purine ribonucleotide catabolic process (52); purine deoxyribonucleotide catabolic process (10); NAD+ catabolic process (5)
Aspect: biological process
Evidence codes: IEA electronic annotation

Genes annotated directly (2):
- DNPH1 (2'-deoxynucleoside 5'-phosphate N-hydrolase 1): involved in, IEA
- NUDT15 (nudix hydrolase 15): involved in, IEA

Further genes annotated to more specific terms (58):
ENTPD1, NT5C1B, NUDT12, ALDOC, PGK1, NT5DC4, PFKL, PGK2, PFKP, ADPGK, NT5C, TPI1, HINT1, PGAM1, PKLR, PDE4A, HK1, URAD, PDE2A, GDA, XDH, NUDT18, PDE4C, ALDOB, HK3,
PKM, ALDOA, SARM1, NT5C1A, PFKFB2, ENO2, HPRT1, HKDC1, NT5M, PDE9A, UCP2, PDE8B, NT5C2, PGAM2, NUDT17, ENO3, GPI, PFKM, GAPDH, ENO1, PDE8A, HK2, ENTPD4, NNMT, SAMHD1,
BPGM, GAPDHS, ENO4, PDE4D, NT5E, PARP14, ADA, PDE4B
